# CEFEPIME HYDROCHLORIDE

Organism: Homo sapiens
Source: Probes & Drugs

Targets (7):
- DACA: inhibitor; drug target
- DACB: inhibitor; drug target
- DACC: inhibitor; drug target
- FTSI: inhibitor; drug target
- MRCA: inhibitor; drug target
- MRCB: inhibitor; drug target
- MRDA: inhibitor; drug target
